Transcription factor: VSX2 (visual system homeobox 2)
Species: Homo sapiens
Database: ChEA3 tissue library, all tissues
Content: genes co-expressed with the factor in samples of this tissue

Co-expressed genes (300):
RORB, NEUROD4, SLC1A7, LGR4, PCARE, ILDR2, IMPG2, RBP3, NRL, MAB21L1, FAT3, USH2A, ZNF704, AMER2, PDC, ABCA4, IMPG1, RGS8, HMX1, CRB1, PDE6H, SORCS1, RP1, CRYBG3, KCNV2,
PCBP4, CADPS, RP11-874G11.1, EML1, DST, OTX2, BAZ2B, PTPN13, ADGRV1, RXRG, TMEM215, NBEA, GNB3, EYS, SIX6, PA2G4P3, CDHR1, STON2, PCM1, SACS, EPHB2, ANO2, ANKRD33B, PTPRQ, CHD7,
TMTC2, RGMA, ADGRL3, RPL12P20, SORCS2, NCAM1, SYBU, ALMS1, PRDM8, HNRNPA1P34, GALNT13, TTYH1, DENND11, LHX3, GRM6, TMEM244, H4C5, ZNF300P1, ROM1, FRYL, CRACD, KIF1B, PTPRD, FOXN4, TULP1,
ADGRL2, CLASP2, AGAP1, TRIM67, RCOR2, ZNF608, RP1-149A16.16, BLTP1, STON1, PHIP, VXN, NTRK2, RIMBP3C, MACF1, ATOH7, EGFLAM, PRDM13, TSPAN11, PANK3, PLCG2, GTF2IP4, STON1-GTF2A1L, IGSF9B, PLCH2, TRBV7-2,
LHX4, KALRN, SERPINE3, RHBDL3, GNAT1, GTF2I, SYNE2, H1-2, BIRC6, WDFY3, ARHGEF12, FAM168A, CCDC14, ZNF385D, SLC5A7, REPS1, ROBO2, ZNF84, CTC-422A18.2, CPSF6, CADM3, NKX6-1, CSRNP3, KCNS2, NTN1,
CELSR2, FGD4, GLI3, NR2E1, ZDHHC17, GRIP2, DDHD1, GRIP1, SNRPEP7, NPAT, TIA1, HNRNPA0, DTX4, EPHA8, MAB21L2, RP4-777O23.3, USP19, CNTFR, GRK1, CAMSAP1, DUSP16, CSPG5, TRAJ16, LRP2, SALL1,
ATRNL1, THAP12P2, TOP2B, SPICE1, IGSF11, MEGF10, DYNC1H1, UBE2L2, KIAA0232, AKT3, SLIT1, GABRR3, TET1, PTF1A, CLASP1, SRGAP3, BHLHE22, RP11-815J4.7, CELF3, RIMS3, AC005776.1, KIAA1614, ABAT, NOTCH1, DCST2,
KRR1P1, NRCAM, B4GALNT4, DPYSL4, CDH23, PPIAP26, ANKRD17, UBR5, DCHS1, MEST, DMAC1P1, DDR1, PRSS35, PRPH2, CADM4, CTD-2046J7.1, DACH1, CCNG2, ENTHD1, MPDZ, RD3, DPYSL5, LLGL1, PPM1A, VANGL2,
NES, PTAR1, MPPED2, PTPRG, CRB2, CELSR3, LRP6, GPATCH3, NR2E3, PPFIA2, MARCKSL1, RP3-403A15.5, RP11-537I16.2, FCF1P2, CACNG4, SFPQ, PCNX1, LCA5, HS6ST1, ARHGAP21, MVB12B, EPHA3, PIK3R1, CCDC88A, MAGI1,
TENM4, TMEM47, ATF7IP, DISP3, TRAK1, PLGLB1, CEP170, RTN4, EML5, NSD2, SLC6A9, ZBTB37, SSX2IP, HMGN2P41, ANK2, RP11-490D19.8, EEF1G, TRIB2, HNRNPA1P50, ELFN1, ZNF292, DACT2, GPSM1, NKTR, STOX2,
CHD4, ACVR2B, HES6, LHCGR, KIF5C, LA16C-60H5.7, FAT4, FAM181A, SPATA46, WSCD1, RPL7P35, AFDN, SLC4A8, TACR3, H2BC3, DHX8, PREX2, NR2C1, ARHGAP5, C14orf132, KIAA1958, GABRR2, FAM181B, KDM5B, GLE1,
NRSN1, RP11-927P21.8, HES5, RP11-114G11.3, CCND1, PROX1, LRRTM2, FSTL5, HMGB2P1, NCKAP1, SEPTIN14P8, SYT11, SAMD7, HECW2, PITPNM1, PCNAP3, IGSF9, RP11-393I2.2, CACNG7, SLC35E2B, GRIA4, MYO7A, SPTAN1, AC068657.2, KRT18P6
